defense response to Gram-positive bacterium (GO:0050830)
Danio rerio, FishEnrichr library GO Biological Process 2018

Set type: genes annotated to a Gene Ontology biological process

Genes (16):
hamp, hsp90b1, si:ch211-113a14, pglyrp6, pglyrp5, rnasel2, pglyrp2, rnasel3, hist1h2a1, rnasel1, hist1h2a3, hist1h2a4, cd59a, ppp1r11, h2ax1, rnasel4
